Structure: MSaaaapp
Species: Caenorhabditis elegans
Database: WormBase anatomy annotations
Description: embryonic cell
Identifier: WBbt:0006595
Parent terms: is a embryonic cell

Genes expressed here (7):
- anmt-2 (Nicotinamide N-methyltransferase): WBPaper00005281
- ceh-41 (Homeobox domain-containing protein): WBPaper00040986
- egl-18 (Putative transcription factor egl-18): WBPaper00004833
- elt-6 (Transcription factor elt-6): WBPaper00004833
- hlh-1 (Myoblast determination protein 1 homolog): WBPaper00050855
- myrf-2 (Myelin regulatory factor homolog 2, N-terminal): WBPaper00040986
- pal-1 (Homeobox protein pal-1): WBPaper00040986
